Organism: Mus musculus (genes given as human orthologs)
Source: Harmonizome dataset MPO Gene-Phenotype Associations
Set type: phenotype
Association: gene-phenotype associations from phenotyping studies of knockout mice
Measurement: association by various assays depending on phenotype

Genes (19):
- BARX2 (BARX homeobox 2)
- CEBPB (CCAAT enhancer binding protein beta)
- COL6A3 (collagen type VI alpha 3 chain)
- CRYAB (crystallin alpha B)
- DMD (dystrophin)
- DYSF (dysferlin)
- FKRP (fukutin related protein)
- IFNG (interferon gamma)
- IGHMBP2 (immunoglobulin mu DNA binding protein 2)
- LAMA2 (laminin subunit alpha 2)
- LARGE1 (LARGE xylosyl- and glucuronyltransferase 1)
- LMNA (lamin A/C)
- MBNL2 (muscleblind like splicing regulator 2)
- MMP14 (matrix metallopeptidase 14)
- MYF5 (myogenic factor 5)
- PAX7 (paired box 7)
- SGCG (sarcoglycan gamma)
- SYT7 (synaptotagmin 7)
- VCP (valosin containing protein)

Gene set: skeletal muscle fibrosis
formation of fibrous tissue within skeletal muscle as a result of repair or a reactive process (Mammalian Phenotype Ontology, MP_0009419)
Link: http://www.informatics.jax.org/searches/Phat.cgi?id=MP:0009419
